Organism: Danio rerio
Source: Alliance of Genome Resources curated wild-type expression
Aspect: zebrafish anatomy

Genes expressed here (9):
- itgb3b (integrin subunit beta 3b): (Larval:Protruding-mouth, RNA in situ) PMID:17626277; (Larval:Day 5, RNA in situ) PMID:17626277
- dlx3b (distal-less homeobox 3b): (Larval:Protruding-mouth, RNA in situ) PMID:16509892; (Larval:Day 4, RNA in situ) PMID:16509892; 2 more
- fgf4 (fibroblast growth factor 4): (Hatching:Long-pec, RNA in situ) PMID:21118524; (Hatching:Long-pec, RNA in situ) PMID:25098636
- dlx2b (distal-less homeobox 2b): (Larval:Protruding-mouth, RNA in situ) PMID:30867839; (Hatching:Long-pec, RNA in situ) PMID:25652838; 1 more
- dlx5a (distal-less homeobox 5a): (Hatching:Long-pec, RNA in situ) PMID:16509892
- pitx2 (paired-like homeodomain 2): (Hatching:Long-pec, RNA in situ) PMID:24821783; (Hatching:Long-pec, RNA in situ) PMID:25652838; 1 more
- itgav (integrin subunit alpha V): (Larval:Protruding-mouth, RNA in situ) PMID:17626277
- gja1b (gap junction protein alpha 1b): (Larval:Protruding-mouth, RNA in situ) PMID:17626277
- dlx2a (distal-less homeobox 2a): (Hatching:Long-pec, RNA in situ) PMID:16509892

Further genes annotated to more specific terms (6):
- ambn (ameloblastin)
- dkk1b (dickkopf WNT signaling pathway inhibitor 1b)
- dlx4b (distal-less homeobox 4b)
- enam (enamelin)
- rspo2 (R-spondin 2)
- rspo3 (R-spondin 3)

Structure: dental epithelium
Epithelium that is part of a developing tooth or dental organ.
Identifier: ZFA:0005134
Synonyms: dental epithelia
Parent terms: is a anatomical entity; is a epithelium
Child terms with annotated genes: primary dental epithelium (2); inner dental epithelium (6); outer dental epithelium (1)
